# Radial aplasia

Organism: Homo sapiens
Source: Enrichr library DisGeNET
Set type: genes associated with a disease
Resource: https://www.disgenet.org

Genes (19):
- ESCO2 (establishment of sister chromatid cohesion N-acetyltransferase 2)
- FANCA (FA complementation group A)
- FANCB (FA complementation group B)
- FANCC (FA complementation group C)
- FANCD2 (FA complementation group D2)
- FANCE (FA complementation group E)
- FGF10 (fibroblast growth factor 10)
- FGFR2 (fibroblast growth factor receptor 2)
- FGFR3 (fibroblast growth factor receptor 3)
- FLNB (filamin B)
- HOXD13 (homeobox D13)
- LMBR1 (limb development membrane protein 1)
- MPL (MPL proto-oncogene, thrombopoietin receptor)
- RBM8A (RNA binding motif protein 8A)
- RECQL4 (RecQ like helicase 4)
- SALL4 (spalt like transcription factor 4)
- SF3B4 (splicing factor 3b subunit 4)
- TBX3 (T-box transcription factor 3)
- ZIC3 (Zic family zinc finger 3)
